# microtubule organizing center

Organism: Homo sapiens
Source: Gene Ontology annotations
Aspect: cellular component
Further genes annotated only to more specific terms: 684
Evidence codes: IBA biological aspect of ancestor; IDA direct assay; IEA electronic annotation; IMP mutant phenotype; ISS sequence or structural similarity; NAS non-traceable author statement; TAS traceable author statement

An intracellular structure that can catalyze gamma-tubulin-dependent microtubule nucleation and that can anchor microtubules by interacting with their minus ends, plus ends or sides.

Genes annotated directly (29):
- ALDOB (aldolase, fructose-bisphosphate B): located in, IDA PMID:18000879
- KRT18 (keratin 18): located in, IDA PMID:18000879
- LATS1 (large tumor suppressor kinase 1): is active in, IDA PMID:39173637
- NEK7 (NIMA related kinase 7): is active in, IDA PMID:17586473
- VIM (vimentin): located in, TAS
- DIAPH3 (diaphanous related formin 3): is active in, IEA
- PAX2 (paired box 2): located in, IDA PMID:18000879
- MAP1S (microtubule associated protein 1S): located in, IDA PMID:17234756
- DYNLT4 (dynein light chain Tctex-type 4): located in, IDA PMID:23789093; IEA
- EXOC7 (exocyst complex component 7): located in, IDA PMID:18000879
- EML4 (EMAP like 4): located in, IDA PMID:16890222; IDA PMID:25789526; IEA
- TEKT2 (tektin 2): located in, ISS; IEA
- CCDC61 (coiled-coil domain containing 61): located in, IDA PMID:30354798; IDA PMID:31789463
- CRACR2A (calcium release activated channel regulator 2A): located in, IDA PMID:30814157; IDA PMID:31092558; IEA
- CHMP1A (charged multivesicular body protein 1A): located in, IDA PMID:11559748
- PPP1R42 (protein phosphatase 1 regulatory subunit 42): located in, ISS
- BIRC6 (baculoviral IAP repeat containing 6): located in, IDA PMID:18329369
- CEP250 (centrosomal protein 250): located in, NAS PMID:9647649
- FLOT1 (flotillin 1): located in, IDA PMID:18000879
- USO1 (USO1 vesicle transport factor): located in, TAS
- CENPV (centromere protein V): is active in, IEA
- ABCA2 (ATP binding cassette subfamily A member 2): located in, ISS
- KNSTRN (kinetochore localized astrin (SPAG5) binding protein): located in, IDA PMID:29180244; IEA
- TUBGCP2 (tubulin gamma complex component 2): located in, IMP PMID:31630790; IDA PMID:9566967; TAS PMID:9566967; IEA
- MARK4 (microtubule affinity regulating kinase 4): is active in, IDA PMID:28656979; IEA | located in, IDA PMID:14594945; IEA
- ARFGEF2 (ARF guanine nucleotide exchange factor 2): located in, IDA PMID:15705715
- SPECC1L (sperm antigen with calponin homology and coiled-coil domains 1 like): is active in, IBA | located in, IEA
- NLRP3 (NLR family pyrin domain containing 3): located in, IDA PMID:28656979; IDA PMID:39173637; IEA
- MAP4 (microtubule associated protein 4): located in, IDA PMID:29180244; IEA

Genes annotated directly: located in, IEA (36):
GLG1 ACTR1B CIBAR1 CCP110 TUBGCP3 CDK5RAP2 TUBGCP5 PDE4DIP PCNT CPLANE2 NUBP2 IFT81 AKAP9 TUBGCP6 CEP43 TUBGCP4 NDE1 NDEL1 ACTR1A SPAG8 CDC14A TUBG2 FAM234B CETN1 LRP1
CEP20 TUBG1 PRKCZ TPPP PPP1CC KATNB1 TCP1 NUBP1 MYO18A TM9SF2 CCDC88B

Genes annotated directly: is active in, IBA (39):
DCDC2, CCNA1, STIL, CCDC62, CCNB2, SPECC1, MAPRE2, CCNJL, CCNJ, CCND2, KIAA0753, IFT46, CLASP2, IFT38, MAPRE3, PIBF1, CCNO, RAD51D, CCNA2, CCNE2, CCND1, KIFC1, DCDC2B, IFT57, CETN3,
C2CD3, CNTRL, CCNB1, CEP70, CCND3, TPGS1, CCNF, CCNE1, KIF17, CLASP1, HAUS3, DCDC2C, CCDC81, MAPRE1

Identifier: GO:0005815
Synonyms: microtubule organising centre; MTOC
Parent terms: is a cellular anatomical structure; part of microtubule cytoskeleton
Child terms with annotated genes: gamma-tubulin complex (18); centrosome (633); centriole (173); spindle pole body (1); katanin complex (4); interphase microtubule organizing center (5); ciliary basal body (222)
